Organism: Homo sapiens
Source: Harmonizome dataset HMDB Metabolites of Enzymes
Set type: metabolite
Association: protein-metabolite associations by manual literature curation
Measurement: association by literature curation

Genes (34):
- APOA1 (apolipoprotein A1)
- APOA4 (apolipoprotein A4)
- APOA5 (apolipoprotein A5)
- APOB (apolipoprotein B)
- APOC3 (apolipoprotein C3)
- APOE (apolipoprotein E)
- CD36 (CD36 molecule (CD36 blood group))
- CEL (carboxyl ester lipase)
- CES1 (carboxylesterase 1)
- CETP (cholesteryl ester transfer protein)
- CPT1A (carnitine palmitoyltransferase 1A)
- CPT1B (carnitine palmitoyltransferase 1B)
- CPT2 (carnitine palmitoyltransferase 2)
- DGAT1 (diacylglycerol O-acyltransferase 1)
- DGAT2 (diacylglycerol O-acyltransferase 2)
- LIPA (lipase A, lysosomal acid type)
- LIPC (lipase C, hepatic type)
- LIPE (lipase E, hormone sensitive type)
- LIPF (lipase F, gastric type)
- LIPG (lipase G, endothelial type)
- LPL (lipoprotein lipase)
- MGLL (monoglyceride lipase)
- MOGAT1 (monoacylglycerol O-acyltransferase 1)
- MOGAT2 (monoacylglycerol O-acyltransferase 2)
- MOGAT3 (monoacylglycerol O-acyltransferase 3)
- MTTP (microsomal triglyceride transfer protein)
- P4HB (prolyl 4-hydroxylase subunit beta)
- PLB1 (phospholipase B1)
- PNLIP (pancreatic lipase)
- PNLIPRP1 (pancreatic lipase related protein 1)
- PNLIPRP2 (pancreatic lipase related protein 2 (gene/pseudogene))
- PNPLA3 (patatin like domain 3, 1-acylglycerol-3-phosphate O-acyltransferase)
- PNPLA4 (patatin like domain 4, phospholipase and triacylglycerol lipase)
- SLC27A1 (solute carrier family 27 member 1)

Set: TG(18:1(9Z)/20:3n6/20:1(11Z))
Link: http://www.hmdb.ca/metabolites/HMDB50062
